Organism: Homo sapiens
Source: GenCC gene-disease validity submissions

Genes (1):
- GK (glycerol kinase): supportive (x-linked recessive, Orphanet) PMID:8651297

Disease: glycerol kinase deficiency, adult form
Identifier: MONDO:0017296
